Red blood cell (erythrocyte), Blood
Mus musculus, CellMarker 2.0

Cell Ontology: CL:0000232
Papers: Transcriptional Heterogeneity and Lineage Commitment in Myeloid Progenitors. Cell 2015 (PMID 26627738) | A road map from single-cell transcriptome to patient classification for the immune response to trauma. JCI insight 2020 (PMID 33320841) | Single-Cell RNA Sequencing Reveals Renal Endothelium Heterogeneity and Metabolic Adaptation to Water Deprivation. Journal of the American Society of Nephrology : JASN 2019 (PMID 31818909)
Tissue: Blood
Condition: normal

Marker genes (6):
- Hbb-a1: experiment (PMID 31818909)
- Ly76 (lymphocyte antigen 76): experiment (PMID 26627738)
- Hbb-bs (hemoglobin, beta adult s chain): experiment (PMID 31818909)
- Hbb-a2: experiment (PMID 31818909)
- Alas3: experiment (PMID 33320841)
- Itga2b (integrin alpha 2b): reported as CD41; experiment (PMID 26627738)
